# positive regulation of pigment cell differentiation

Organism: Mus musculus
Source: Gene Ontology annotations
Aspect: biological process
Evidence codes: IEA electronic annotation; ISO sequence orthology; ISS sequence or structural similarity

Any process that activates or increases the frequency, rate or extent of pigment cell differentiation.

Genes annotated directly (2):
- Bloc1s5 (biogenesis of lysosomal organelles complex-1, subunit 5, muted): involved in, ISS; IEA; ISO
- Bloc1s6 (biogenesis of lysosomal organelles complex-1, subunit 6, pallidin): involved in, ISS; IEA; ISO

Further genes annotated to more specific terms (5):
- Adamts20 (ADAM metallopeptidase with thrombospondin type 1 motif 20)
- Adamts9 (ADAM metallopeptidase with thrombospondin type 1 motif 9)
- Bcl2 (B cell leukemia/lymphoma 2)
- Kitl (kit ligand)
- Zeb2 (zinc finger E-box binding homeobox 2)

Identifier: GO:0050942
Synonyms: up regulation of pigment cell differentiation; up-regulation of pigment cell differentiation; upregulation of pigment cell differentiation
Parent terms: is a positive regulation of cell differentiation; is a positive regulation of developmental pigmentation; is a regulation of pigment cell differentiation
Regulates: positively regulates pigment cell differentiation
Child terms with annotated genes: positive regulation of melanocyte differentiation (5)
